Organism: Homo sapiens
Source: miEAA, miRTarBase mature

microRNAs (37):
hsa-let-7e-5p hsa-miR-34a-5p hsa-miR-4796-3p hsa-let-7b-5p hsa-miR-1255b-5p hsa-miR-320a-3p hsa-miR-17-5p hsa-miR-6849-5p hsa-miR-3691-5p hsa-miR-4787-3p hsa-miR-615-3p hsa-miR-548ah-5p hsa-miR-20b-5p hsa-miR-190a-3p hsa-miR-106b-5p hsa-miR-106a-5p hsa-miR-100-5p hsa-miR-6744-5p hsa-miR-519d-3p hsa-miR-20a-5p hsa-miR-3681-5p hsa-miR-3609 hsa-miR-142-5p hsa-miR-1255a hsa-miR-222-3p
hsa-miR-526b-3p hsa-miR-595 hsa-miR-1277-5p hsa-miR-3682-3p hsa-miR-93-5p hsa-miR-92a-3p hsa-miR-4738-3p hsa-miR-218-5p hsa-miR-5590-3p hsa-miR-5580-3p hsa-miR-125b-5p hsa-miR-5011-5p

microRNA set: PCBP2
